# neutrophil-mediated killing of fungus

Organism: Rattus norvegicus
Source: Gene Ontology annotations
Aspect: biological process
Evidence codes: IEA electronic annotation; ISO sequence orthology

The directed killing of a fungal cell by a neutrophil.

Genes annotated directly (5):
- Arg1 (arginase 1): involved in, ISO
- Cxcl1 (C-X-C motif chemokine ligand 1): acts upstream of positive effect, ISO
- Elane (elastase, neutrophil expressed): acts upstream of or within, ISO | involved in, IEA; ISO
- Mpo (myeloperoxidase): involved in, IEA; ISO
- Ncf1 (neutrophil cytosolic factor 1): acts upstream of or within, ISO

Identifier: GO:0070947
Synonyms: neutrophil mediated killing of fungus
Parent terms: is a neutrophil-mediated killing of symbiont cell; part of defense response to fungus
